Curated Gene Ontology annotations of one organism
Evidence codes: IDA direct assay; ISS sequence or structural similarity

cutinase activity (molecular function, GO:0050525)
- CUTA (Cutinase 1): enables, IDA PMID:17043825
- P86011 (Cutinase 2): enables, IDA PMID:17043825

superoxide dismutase activity (molecular function, GO:0004784)
- SOD1 (Superoxide dismutase [Cu-Zn]): enables, ISS

cytoplasm (cellular component, GO:0005737)
- SOD1: located in, ISS

extracellular region (cellular component, GO:0005576)
- CUTA: located in, IDA PMID:17043825
- P86011: located in, IDA PMID:17043825

nucleus (cellular component, GO:0005634)
- STUA (Cell pattern formation-associated protein STUA): located in, ISS

Organism: Colletotrichum gloeosporioides
